Organism: Homo sapiens
Source: Harmonizome dataset GO Molecular Function Annotations 2025
Set type: molecular function
Association: gene-molecular function associations from curated gene annotations
Measurement: association by literature curation

Genes (15):
MCM6, DHX9, FANCM, WRN, RECQL4, RECQL, MCM7, MCM5, ERCC3, RECQL5, NAV2, FBH1, HELQ, ASCC3, BLM

Gene set: 3'-5' DNA helicase activity
Catalysis of the unwinding of the DNA helix in the direction 3' to 5'. (Gene Ontology, GO_0043138)
Link: http://amigo.geneontology.org/amigo/term/GO:0043138
